Organism: Homo sapiens
Source: Harmonizome dataset HMDB Metabolites of Enzymes
Set type: metabolite
Association: protein-metabolite associations by manual literature curation
Measurement: association by literature curation

Genes (34):
MGLL PNLIPRP1 LIPF APOA4 CEL MOGAT1 LIPE APOC3 APOE DGAT1 LPL PLB1 MOGAT2 APOB CPT2 P4HB PNPLA3 APOA5 CPT1A SLC27A1 CPT1B CD36 LIPA PNPLA4 CETP
MTTP LIPG PNLIPRP2 LIPC DGAT2 MOGAT3 CES1 APOA1 PNLIP

Gene list: TG(24:1(15Z)/22:6(4Z,7Z,10Z,13Z,16Z,19Z)/18:4(6Z,9Z,12Z,15Z))
Link: http://www.hmdb.ca/metabolites/HMDB52375
